hsa-miR-548ad
Homo sapiens, Harmonizome dataset TargetScan Predicted Nonconserved microRNA Targets

Link: http://www.targetscan.org/cgi-bin/targetscan/vert_70/targetscan.cgi?mirg=hsa-miR-548ad
Set type: microRNA
Association: target gene-microRNA associations predicted using nonconserved miRNA seed sequences
Measurement: association by computational motif search

Genes (187):
PRLHR, RSKR, PFDN4, LIMS1, ARRDC4, ASCC1, PRPSAP2, ICMT, YES1, TRPS1, GALR1, CECR2, MAGEH1, SPAST, CYP26B1, ACADM, GREB1, PCDHB9, CRBN, LIN9, SNX24, ZMPSTE24, FRMD4B, FBXO30, RRP15,
TCEAL7, PPP5D1P, ACADL, SLC5A12, ANGPTL7, OLIG2, LRCH1, TBC1D3, GPRASP3, TMEM220, TMEM145, DCK, TBC1D3H, TBC1D3F, TBC1D3C, TBC1D3B, SPRED1, DCAF4L1, PAF1, KANK2, SCD5, CTSL, DNAJC10, CCDC117, MEST,
DDX17, NETO2, MEGF9, TECPR2, ARK2N, CEP104, GZF1, PDLIM4, SERTAD4, SLC35E2A, MACROH2A2, FGD6, TMPRSS2, CIBAR2, RIF1, CDC42, FILIP1L, ADARB2, ODF2L, MKNK1, ARID4A, BRD4, FBXO25, AASDHPPT, SYNPR,
HMGB2, ZC3H12C, TRIM6, RAB29, DLL1, PDK1, PCDH7, DPM1, CELF1, LPCAT2, ZNF362, ELMOD2, BIK, PHLPP2, VPS13C, PCDH15, CASD1, KIDINS220, C5, SLC44A5, TMEM132B, BIN1, ZBTB44, DFFB, ZCCHC3,
SOX7, REST, SP3, ZNF829, PKNOX1, SNX30, TENT2, RAB41, CD300LG, MACF1, HDAC2, C10orf88, GUCY2C, MYLIP, LAMP2, SNX18, TPM1, PITRM1, MAB21L2, MAN1A1, VSTM4, GIT2, NPTX2, RAB11FIP1, SUPT16H,
RBM33, NSMCE3, LCOR, AP5S1, ADD2, MANEA, CDK12, GNAI3, CD3G, CCDC28A, RALGAPA2, SPAG9, ST8SIA3, USF3, UBASH3A, LEF1, UPF3B, E2F3, SUDS3, GTPBP1, RNF182, GGPS1, RHBDL3, ORMDL1, TXK,
MMP16, SEC22C, TFB2M, RADX, TMEM47, CENPF, L3MBTL3, SAFB, CLASP2, SEL1L, GCFC2, SAMD12, SEMA4D, SERPINB9, KLHL20, MCOLN1, RPRD1B, ABL1, PTPRK, SEPTIN14, MAGOHB, PBX4, RAD21, TNFRSF10D, NPL,
ROBO1, MGRN1, UBE2N, KCNS2, KIF6, RPL22L1, PIAS4, MAGEB6, FARP1, TMEM88, TCF4, TRMT5
